Gene list: GOBP_REGULATION_OF_KINASE_ACTIVITY
Species: Homo sapiens
Database: MSigDB 2026.2.Hs, GO biological process
Description: regulation of kinase activity
Exact source: GO:0043549

Members (242):
RTRAF, FGR, PIK3R6, PIK3CA, DYNAP, MMD, RASGRP1, PDCD4, VPS25, CCNE2, THY1, STRADB, IRAK1, CRIPTO, TLR3, ADARB1, GADD45A, DOK7, DIPK2A, DIRAS3, GPRC5A, ECT2, TRAF2, TNFRSF1A, MRNIP,
SYAP1, RPS6KB1, RAPGEF2, NOLC1, CACUL1, MMD2, TFAP4, ACP4, DDR2, DBNDD2, CIB1, PRKAR2B, FGF2, EZH2, PDCD10, MAPK8IP1, PTK6, PRKAR1A, NPPA, NRG1, TAB2, CIMAP3, ZGPAT, DUSP7, MYCNOS,
TNFRSF10B, TMIGD1, AGT, SASH1, LTB, RAP1A, DAPK1, FLT1, INCA1, CAMKK2, MAP2K3, LEP, TRAF4, RBL1, TAF7, PKIA, EREG, ZFP91, KSR1, CARD10, MYD88, NEK10, TARBP2, DSTYK, PRDX3,
MAP2K1, TRIB2, ELANE, TIGAR, DNAJA1, BCCIP, TRIB3, AIDA, CCNK, TSG101, PRLR, PSMD10, CHP1, RBL2, NHERF1, LCP2, YWHAG, BLM, ETAA1, RIPK3, LATS2, IP6K2, TAOK3, STK38, LDB2,
TSPYL2, CCNT1, HERC5, STOX1, NPRL2, MST1R, ZNF622, PIBF1, CEP43, AKT1S1, DEPTOR, PKMYT1, NEDD9, CD300A, IRAK4, CASS4, SOCS5, RASSF2, CORO1C, PTK2B, CSF1R, PAQR3, SFN, PIK3R5, CDK5RAP1,
JAK2, TPD52L1, LTA, UNC119, ADCYAP1, CDK5R1, SIRT1, LDB1, ZNF16, SRCIN1, HIPK3, MIDN, STK11, PTPRC, WNT5A, HGS, RGS14, TPX2, TRIB1, SNX9, IRAK2, CCNY, PIK3CG, MAP2K2, TOM1L1,
GTF2H1, CDC25A, PDGFRB, ADIPOQ, PYCARD, DEFB114, CDK5R2, RB1, CDKN3, SESN2, SMG8, SOCS4, S100A12, CDKN1B, EEF1A2, CEACAM1, SNX6, CDKN1A, CARD14, MAP3K4, CCNG1, FGFR1, MT3, STRADA, RHOA,
HMGA2, KIF14, RIPK1, CDC37, UVRAG, PILRB, TENM1, IRGM, CHRNA7, LMO4, RAP2C, RAP2B, CALCA, PRKN, FGF18, FLT3, EMP2, PTPN22, ITGB1BP1, ALS2, TNFRSF10A, ERRFI1, PDGFB, ANGPT1, HNRNPU,
LILRA5, MAP3K7, MST1, GSKIP, SERTAD1, CCNT2, NEK7, MTOR, GAS6, LAT, CDC6, ABI1, TNFSF15, CDK5RAP3, FGF1, CHMP6, CDKN2A, JTB, ADCY8, PRKAR2A, PRKAR1B, APC, LATS1, CDC25C, PPIA,
ERBB2, COPS8, PPM1E, TLR6, TNFRSF1B, CEP85, CCDC88A, CDK12, AGAP2, PTPRJ, GCKR, LTBR, ZFYVE28, FIRRM, IGF1, PTPN1, LYN
